# ribonuclease A activity (GO:0004522)

Organism: Homo sapiens
Source: miEAA, GO Annotations indirect mature

microRNAs (3):
- hsa-miR-192-5p
- hsa-miR-215-5p
- hsa-miR-335-5p
